# chromosome 16p12.1 deletion syndrome

Organism: Homo sapiens
Source: Alliance of Genome Resources disease annotations
Evidence codes: IEA electronic annotation

A chromosomal deletion syndrome that has material basis in a 520 kb deletion on the short (p) arm of the chromosome at a location designated 16p12.1 and is characterized by developmental delay, craniofacial dysmorphology, and congenital heart defects.

Associated genes (3):
- UQCRC2 (ubiquinol-cytochrome c reductase core protein 2): implicated via orthology, IEA based on UQCR-C2 (Dme)
- MOSMO (modulator of smoothened): implicated via orthology, IEA based on CG14182 (Dme)
- POLR3E (RNA polymerase III subunit E): implicated via orthology, IEA based on Polr3E (Dme)

Identifier: DOID:0060399
Synonyms: chromosome 16p12.1 deletion syndrome, 520kb
Parent terms: is a chromosomal deletion syndrome
